Set: PMC6981617 F2
Species: Homo sapiens
Database: Enrichr library PFOCR Pathways 2023
Study: PMC6981617
Set type: genes read from a pathway figure of a published paper
Resource: https://pfocr.wikipathways.org/

Genes (9):
POR, SHE, FES, NR1I3, CA1, APRT, PGP, FAP, CAT
